Mon1-Ccz1 complex
Arabidopsis thaliana, Gene Ontology annotations

A protein complex that functions as a guanine nucleotide exchange factor (GEF) and converts Rab-GDP to Rab-GTP. In S. cerevisiae, this complex consists of at least Mon1 and Ccz1, and serves as a GEF for the Rab Ypt7p.

Identifier: GO:0035658
Parent terms: is a guanyl-nucleotide exchange factor complex; part of late endosome
Aspect: cellular component
Evidence codes: IBA biological aspect of ancestor; IEA electronic annotation

Genes annotated directly (3):
- AT3G12010 (C18orf8): part of, IEA; IBA
- AT1G16020 (vacuolar fusion protein (DUF1712)): part of, IEA; IBA
- AT1G80910 (vacuolar fusion CCZ1-like protein (DUF1712)): part of, IEA; IBA
